NECTIN4 (Homo sapiens): relations recorded in MSigDB transcription factor motif sets

NECTIN4 has its expression controlled by GATA1; GATA3; HNF1A; LEF1; MYOD1; PAX4; RFX1; TCF3; ZEB1.